# BIOCARTA_RANMS_PATHWAY

Organism: Rattus norvegicus
Source: MSigDB C2, Enrichment Map gene sets
Note: members projected from human orthologs

Genes (8):
Aurka, Kif15, Kpna2, Kpnb1, Numa1, Ran, Ranbp1, Tpx2
